Relations of Homo sapiens HLA-DRB1 in MSigDB transcription factor motif sets, through Pathway Commons

HLA-DRB1 has its expression controlled by MYOD1.